Organism: Homo sapiens
Source: Harmonizome dataset GO Cellular Component Annotations 2023
Set type: cellular component
Association: gene-cellular component associations from curated gene annotations
Measurement: association by literature curation

Genes (15):
MYH3 MYH4 MYL9 MYL5 MYH6 MYH8 MYL11 MYL3 MYH2 MYL1 MYH7 MYH1 MYH13 MYL6B MYH11

Gene list: muscle myosin complex
A filament of myosin found in a muscle cell of any type. (Gene Ontology, GO_0005859)
Link: http://amigo.geneontology.org/amigo/term/GO:0005859
